Organism: Homo sapiens
Source: Human Phenotype Ontology gene annotations

Genes with this phenotype in their diseases (21):
- ACVRL1 (activin A receptor like type 1): Hereditary hemorrhagic telangiectasia (ORPHA:774, occasional)
- CTC1 (CST telomere replication complex component 1): cerebroretinal microangiopathy with calcifications and cysts 1 (OMIM:612199)
- DNAJC30 (DnaJ heat shock protein family (Hsp40) member C30): Leber hereditary optic neuropathy (ORPHA:104, frequent)
- ENG (endoglin): Hereditary hemorrhagic telangiectasia (ORPHA:774, occasional)
- FRG1 (FSHD region gene 1): facioscapulohumeral muscular dystrophy 1 (OMIM:158900)
- GDF2 (growth differentiation factor 2): Hereditary hemorrhagic telangiectasia (ORPHA:774, occasional)
- MT-ATP6 (mitochondrially encoded ATP synthase 6): Leber hereditary optic neuropathy (ORPHA:104, frequent)
- MT-CO1 (mitochondrially encoded cytochrome c oxidase I): Leber hereditary optic neuropathy (ORPHA:104, frequent)
- MT-CO3 (mitochondrially encoded cytochrome c oxidase III): Leber hereditary optic neuropathy (ORPHA:104, frequent)
- MT-CYB (mitochondrially encoded cytochrome b): Leber hereditary optic neuropathy (ORPHA:104, frequent)
- MT-ND1 (mitochondrially encoded NADH dehydrogenase 1): Leber hereditary optic neuropathy (ORPHA:104, frequent)
- MT-ND2 (mitochondrially encoded NADH dehydrogenase 2): Leber hereditary optic neuropathy (ORPHA:104, frequent)
- MT-ND4 (mitochondrially encoded NADH dehydrogenase 4): Leber hereditary optic neuropathy (ORPHA:104, frequent)
- MT-ND4L (mitochondrially encoded NADH 4L dehydrogenase): Leber hereditary optic neuropathy (ORPHA:104, frequent)
- MT-ND5 (mitochondrially encoded NADH dehydrogenase 5): Leber hereditary optic neuropathy (ORPHA:104, frequent)
- MT-ND6 (mitochondrially encoded NADH dehydrogenase 6): Leber hereditary optic neuropathy (ORPHA:104, frequent)
- NDUFS2 (NADH:ubiquinone oxidoreductase core subunit S2): Leber hereditary optic neuropathy (ORPHA:104, frequent)
- PCNA (proliferating cell nuclear antigen): PCNA-related progressive neurodegenerative photosensitivity syndrome (ORPHA:438134, frequent)
- SETD2 (SET domain containing 2, histone lysine methyltransferase): Rabin-Pappas syndrome (OMIM:620155, 8/10)
- SMAD4 (SMAD family member 4): Hereditary hemorrhagic telangiectasia (ORPHA:774, occasional)
- STN1 (STN1 subunit of CST complex): cerebroretinal microangiopathy with calcifications and cysts 2 (OMIM:617341, 1/2)

Genes in whose patients this phenotype was looked for and not seen (1):
- SETD2 : autosomal dominant intellectual developmental disorder 70 (OMIM:620157, 0/3)

Further genes annotated to more specific terms (6):
TSPAN12, LRP5, NDP, ZNF408, CTNNB1, FZD4

Phenotype: Retinal telangiectasia
Localized, irregular dilatation of small tortuous intraretinal blood vessels.
Identifier: HP:0007763
Parent terms: is a Telangiectasia; is a Abnormal retinal vascular morphology
Child terms with annotated genes: Macular telangiectasia (6)
